Intestinal epithelial cell, PeriBiliary cell gland, Ampullary Cancer
Mus musculus, CellMarker 2.0

Papers: Axin2 + PeriBiliary cell Glands in the Periampullary Region Generate Biliary cell Epithelial Stem Cells That Give Rise to Ampullary Carcinoma. Gastroenterology 2021 (PMID 33465373)
Tissue: PeriBiliary cell gland
Condition: Ampullary Cancer

Marker genes (1):
- Krt20 (keratin 20): experiment (PMID 33465373)
